MCF7 Perturbations from GEO
Homo sapiens, Enrichr library Enrichr Libraries Most Popular Genes

Set type: genes that appear most often in gene set libraries or data types
Resource: http://amp.pharm.mssm.edu/Enrichr

Up-regulated or higher (107):
SLC7A5 CEBPB ODC1 SOD1 ASS1 XBP1 XPOT RPS13 CCND1 ZNF217 IER3 CELSR2 TMEM64 LDHA PRDX1 BAMBI STC2 GDF15 RPS8 SAT1 S100A10 NDUFA1 SLC38A2 GREB1 BEX3
RASGRP1 DYNLL1 KLF10 ATP1B1 CAV1 RPL4 C1QBP PFN1 RPS14P3 NRIP1 RPS9 MIF PMAIP1 TFF1 NPY1R HSPE1 DDX21 EEF1A2 CA12 PPA1 H2BC12 DDIT4 RPL26 GADD45A CCNG1
KPNA2 FTL PRSS23 TPBG BASP1 EGR3 B2M S100P IGFBP4 NHP2 RAN H2AC19 RPL36AL GPX4 FOS PLK2 RPS26 S100A11 SLC3A2 HSPB8 TPD52L1 COXFA4 RND3 NAA50 HSPA1A
CA2 GLA EEF2 IER5 TNFRSF12A ID1 AREG SSR4 RPL36 PKIB HSPA8 RAB31 TOMM7 NHERF1 ISOC1 PTMAP5 HSP90AB1 ISG15 TIPARP KLF4 CHCHD2 SERPINA3 MYC LGALS1 SFN
DKK1 TXNIP BAG3 CD24 NME1 LXN HIF1A

Down-regulated or lower (102):
GATA3 NQO1 BAMBI TXNIP RPS17 TSPAN13 ZWINT AMIGO2 DDIT4 RPS27 FBP1 TPT1 BRIP1 TUBB4B CCND1 PLK2 H4C3 TMSB4X DKK1 UGDH TUBA1B CDK1 TMSB10 MT-CO2 ACKR3
TUBB ID1 ATAD2 RPL6 CDC20 H3P6 HILPDA HMGN2 RPLP0 RPL39 S100A16 EEF1A1 RPS3A FEN1 ID2 RPL41 CA2 KRT18 GLA RPL35 KIF20A PCLAF RPL13AP6 XBP1 IER3
MLPH RPL30 MT-ND3 COX6C DCPH1 MT2A PRC1 AGR2 GAPDH TFF1 TUBB3 H3-3B ACTB TUBA1C SLC25A5 S100P MCM7 KRT8 TPD52L1 AGR3 HSPB1 MCM2 HSP90AA1 BCAS3 SERPINA3
HSPA8 CD24 SYTL2 ACTG1 RAB31 HSPA1B SLC39A6 CFL1 LXN RPS2 NMD3 RPS18 RPS20 PTMA TRIP13 MT-ND2 HSPA1A RPL23A RPL32 TUBA1A RPL37A ZNF217 RRM2 H2AZ1 RPL12
ID3 RPS4X
